# aspartic-type peptidase activity

Organism: Macaca mulatta
Source: Gene Ontology annotations
Aspect: molecular function
Evidence codes: IEA electronic annotation

Catalysis of the hydrolysis of peptide bonds in a polypeptide chain by a mechanism in which a water molecule bound by the side chains of aspartic residues at the active center acts as a nucleophile.

Genes annotated directly (1):
- ASTL (astacin like metalloendopeptidase): enables, IEA

Further genes annotated to more specific terms (27):
ASPRV1 BACE1 BACE2 CASP3 CTSD CTSE DDI1 HM13 LOC106994601 LOC114674079 LOC694646 LOC694706 LOC719235 NCSTN NRIP2 NRIP3 PGA4 PGC PIP PSEN1 PSEN2 REN SPPL2A SPPL2B SPPL2C
SPPL3 TRPM7

Identifier: GO:0070001
Parent terms: is a peptidase activity
Child terms with annotated genes: aspartic-type endopeptidase activity (27)
